broad nasal bone
Mus musculus, Mouse Genome Informatics, Mammalian Phenotype annotations of single-gene genotypes

increased width of either of two rectangular bone plates forming the bridge of the nose

Identifier: MP:0004472
Synonyms: wide nasal bone
Parent terms: is a enlarged nasal bone

Genes whose perturbation gives this phenotype (6):
- Ror2 (receptor tyrosine kinase-like orphan receptor 2): Ror2<tm1Anec>/Ror2<tm1Anec> PMID:18353862
- Lztr1 (leucine-zipper-like transcriptional regulator, 1): Lztr1<tm1a(EUCOMM)Wtsi>/Lztr1<+> PMID:30442762
- B3glct (beta-3-glucosyltransferase): B3glct<tm1b(KOMP)Wtsi>/B3glct<tm1b(KOMP)Wtsi> PMID:31600785; B3glct<tm1.2Nari>/B3glct<tm1.2Nari> PMID:31600785
- Rai1 (retinoic acid induced 1): Rai1<tm1Jrl>/Rai1<tm1Jrl> PMID:15746153; Rai1<tm1Jrl>/Rai1<+> PMID:15746153
- Psip1 (PC4 and SFRS1 interacting protein 1): Psip1<Gt(betageo)1Hgs>/Psip1<Gt(betageo)1Hgs> PMID:16980622
- Frem1 (Fras1 related extracellular matrix protein 1): Frem1<bat>/Frem1<bat> PMID:21931569
